Set: PMC9712105-41375 2022 1726 MOESM2 ESM.xlsx-S7 Transcript Down In resistant-Unnamed 1
Species: Homo sapiens
Database: Enrichr library Rummagene signatures
Study: PMC9712105
Set type: gene sets mined from supplementary tables of open-access papers
Resource: https://rummagene.com/

Labelled down (190):
AAGAB ACLY ACOT7 ACSL5 ADAM19 AGTRAP ALDH3A2 ALOX5AP APCDD1 APEH ARHGAP45 ARHGEF1 ART4 ATAD3A ATAD3B ATAD3C ATF3 ATP5MC1 BICD2 CBX8 CCDC116 CCNL2 CD48 CDH1 CDK11A
CDK11B CDK16 CDKN1A CHEK2 CIAO2B CLCN5 COLGALT1 COMMD5 CORO1A COTL1 CR1 CR1L CYTH4 DAPK3 DAPP1 DBI DCAF4 DCAF4L1 DCAF4L2 DDIT3 DDIT4 DDN DFFB DGKD DLST
DNAAF5 DNAJC30 E2F2 EFHD2 EGR1 EIF4A3 EMC9 EXO1 FAM43A FARS2 FCER1G FMNL1 FOS GAB3 GADD45B GDPD5 GLYCTK GRAP2 GRIPAP1 GYS1 H1-4 HARS1 HBEGF HCK HELQ
HLA-DQA1 HLA-DQA2 HSPA12B HSPA5 ID1 IER2 IFRD1 IMP3 IQCN IRF8 ITGAE ITGB2 JUN JUNB KCNA5 KCNAB2 KCNN1 KCNN2 KDM4C KDM6B KIAA2013 KLC2 KLF2 LAMP5 LY9
LYVE1 MAD2L2 MAP4K1 MBP METTL13 MGAT5 MIDN MKNK2 MRPL27 MRPL41 MSRA MYLIP NARF NCF1 NCF1B NCF1C NDUFA13 NIBAN3 NPL NR4A1 NUDC NXF1 OSTF1 PDCD2L PHF12
PIK3C2B PKIG PLK2 POLR2G PRDM15 PRKCE PRMT1 PYCARD RAB11FIP3 RAB26 RABEP2 RALGDS RBM38 RCC2 REC8 RFX1 RGS1 RHOB RPA2 RPS6KA1 RTEL1 SCPEP1 SEC23A SEL1L3 SEPTIN9
SERPINB8 SETBP1 SHC1 SLC12A7 SLC27A4 SLC44A2 SLC7A3 SNRPG SNRPGP15 SNX32 SPINDOC SPRING1 SPRYD3 STAMBPL1 TAFA1 TCL1A TCTN1 TEX14 TFAP4 TGDS TLCD1 TLE1 TMEM221 TMEM268 TMSB4X
TNFAIP1 TNFRSF13C TPI1 TPP1 TRABD TRAF7 VASP VIRMA VPS26C WDFY4 WDR25 WDR54 WT1 ZCCHC14 ZFP36
